Organism: Homo sapiens
Source: Probes & Drugs

Targets (7):
- ALDH1A1 (aldehyde dehydrogenase 1 family member A1): biochemical pActivity 5.1
- FFP: biochemical pActivity 4.4
- HPGD (15-hydroxyprostaglandin dehydrogenase): biochemical pActivity 4.55
- KDM4E (lysine demethylase 4E): biochemical pActivity 4.4
- MAPT (microtubule associated protein tau): biochemical pActivity 4.8
- NPSR1 (neuropeptide S receptor 1): biochemical pActivity 5.0
- STAT3 (signal transducer and activator of transcription 3): biochemical pActivity 8.98

Compound: PD228033
